# regulation of lipid metabolic process

Organism: Caenorhabditis elegans
Source: Gene Ontology annotations
Aspect: biological process
Evidence codes: IBA biological aspect of ancestor; IEA electronic annotation; IMP mutant phenotype

Any process that modulates the frequency, rate or extent of the chemical reactions and pathways involving lipids.

Genes annotated directly (7):
- klf-3 (Kruppel-like factor 3): involved in, IMP PMID:19427851; IMP PMID:23639358; IMP PMID:28261316
- daf-16 (Forkhead box protein O): involved in, IEA
- dbl-1 (Protein dbl-1): acts upstream of, IMP PMID:29162682
- cebp-2 (CCAAT/enhancer-binding protein homolog 2): involved in, IMP PMID:26505800
- lact-9 (Beta-lactamase-related domain-containing protein): involved in, IBA
- klf-2 (Kruppel-like factor 2): involved in, IMP PMID:28261316
- nhr-49 (NR LBD domain-containing protein;Nuclear hormone receptor family member nhr-49): involved in, IMP PMID:16839188

Further genes annotated to more specific terms (22):
adpr-1 arf-6 bckd-1B C45B2.6 cnep-1 cnt-1 dbt-1 fdx-2 hsf-1 ipla-7 kin-29 mdt-15 mxl-3 nepr-1 nhr-80 paqr-1 paqr-2 pdhk-2 R11D1.1 rab-10 rab-8 scp-1

Identifier: GO:0019216
Synonyms: regulation of lipid metabolism
Parent terms: is a regulation of primary metabolic process
Regulates: regulates lipid metabolic process
Child terms with annotated genes: regulation of fatty acid metabolic process (13); regulation of steroid metabolic process (2); negative regulation of lipid metabolic process (7); positive regulation of lipid metabolic process (13); regulation of lipid biosynthetic process (17); regulation of lipid catabolic process (1); regulation of triglyceride metabolic process (2); regulation of phospholipid metabolic process (4)
